Disease: X-linked severe congenital neutropenia
Species: Homo sapiens
Database: GenCC gene-disease validity submissions
Identifier: MONDO:0010294

Genes (1):
- WAS (WASP actin nucleation promoting factor): moderate (x-linked, Ambry Genetics); definitive (x-linked, ClinGen) PMID:8069912 PMID:8625410; strong (x-linked, Labcorp Genetics (formerly Invitae)) PMID:11242115 PMID:16804117; supportive (x-linked, Orphanet) PMID:11242115; 2 more
